# PMC7668206-peerj-08-10075-s002.xlsx-D18 Vs D0 Up-Id

Organism: Homo sapiens
Source: Enrichr library Rummagene signatures
Set type: gene sets mined from supplementary tables of open-access papers
Resource: https://rummagene.com/

Labelled up (33):
- ST18 (ST18 C2H2C-type zinc finger transcription factor)
- STMN4 (stathmin 4)
- KLHL1 (kelch like family member 1)
- SOX14 (SRY-box transcription factor 14)
- HOXA3 (homeobox A3)
- CNTN5 (contactin 5)
- POU3F3 (POU class 3 homeobox 3)
- SLC35F4 (solute carrier family 35 member F4)
- CHL1 (cell adhesion molecule L1 like)
- LBX1 (ladybird homeobox 1)
- VSX2 (visual system homeobox 2)
- HOXA2 (homeobox A2)
- PRDM8 (PR/SET domain 8)
- NSG2 (neuronal vesicle trafficking associated 2)
- HOXA6 (homeobox A6)
- SLC18A3 (solute carrier family 18 member A3)
- GRIA2 (glutamate ionotropic receptor AMPA type subunit 2)
- HOXD3 (homeobox D3)
- CYP26B1 (cytochrome P450 family 26 subfamily B member 1)
- ONECUT3 (one cut homeobox 3)
- SCN3A (sodium voltage-gated channel alpha subunit 3)
- GLRA2 (glycine receptor alpha 2)
- STMN2 (stathmin 2)
- TTC9B (tetratricopeptide repeat domain 9B)
- LRP1B (LDL receptor related protein 1B)
- EPHA3 (EPH receptor A3)
- CHAT (choline O-acetyltransferase)
- DMRT3 (doublesex and mab-3 related transcription factor 3)
- HOXA7 (homeobox A7)
- HOXC9 (homeobox C9)
- LHX3 (LIM homeobox 3)
- SP9 (Sp9 transcription factor)
- SLC6A5 (solute carrier family 6 member 5)

Study: PMC7668206
